Organism: Homo sapiens
Source: Harmonizome
Protein-protein interactions inferred from membership in complexes

KNSTRN (SPAG5; sperm associated antigen 5. This gene encodes a protein associated with the mitotic spindle apparatus. The encoded protein may be involved in the functional and dynamic regulation of mitotic spindles. [provided by RefSeq, Jul 2008] (NCBI Entrez Gene Database, 10615))
H2BC21, H2AC25 (ZFR; zinc finger RNA binding protein.  (NCBI Entrez Gene Database, 51663))
MYCBP (OTUD4; OTU deubiquitinase 4. Alternatively spliced transcript variants have been found for this gene. The smaller protein isoform encoded by the shorter transcript variant is found only in HIV-1 infected cells. [provided by RefSeq, Jul 2010] (NCBI Entrez Gene Database, 54726))
ELF1 (NOP9; NOP9 nucleolar protein.  (NCBI Entrez Gene Database, 161424))
PSPC1, GTF2H2B, GTF2H3, GTF2H1, EIF5B (GTF2H4; general transcription factor IIH, polypeptide 4, 52kDa.  (NCBI Entrez Gene Database, 2968))
GTF3C5, GTF3C3 (NEXN; nexilin (F actin binding protein). This gene encodes a filamentous actin-binding protein that may function in cell adhesion and migration. Mutations in this gene have been associated with dilated cardiomyopathy, also known as CMD1CC. Alternatively spliced transcript variants have been described.[provided by RefSeq, Feb 2010] (NCBI Entrez Gene Database, 91624))
BABAM1, BRCC3, BABAM2, UIMC1 (FAM175A; family with sequence similarity 175, member A.  (NCBI Entrez Gene Database, 84142))
PCMT1, TDRD12, FN1, DIP2B (LOC729696; uncharacterized LOC729696.  (NCBI Entrez Gene Database, 729696))
KCTD15 (KCTD1; potassium channel tetramerization domain containing 1.  (NCBI Entrez Gene Database, 284252))
PCMT1, FN1, LOC729696, DIP2B (TDRD12; tudor domain containing 12.  (NCBI Entrez Gene Database, 91646))
TRIM25, TRIM39 (TRMT1; tRNA methyltransferase 1 homolog (S. cerevisiae).  (NCBI Entrez Gene Database, 55621))
TFDP1, E2F4 (RBL2; retinoblastoma-like 2.  (NCBI Entrez Gene Database, 5934))
HK1, PUM2, PUM1 (KIAA0513; KIAA0513.  (NCBI Entrez Gene Database, 9764))
THAP12 (ZNF574; zinc finger protein 574.  (NCBI Entrez Gene Database, 64763))
MRGBP, TRRAP, BRD8, YEATS4 (EP400; E1A binding protein p400.  (NCBI Entrez Gene Database, 57634))
SNW1, AASDH, SAAL1, PTPN1, SPAG9, H2BC3 (TMEM200A; transmembrane protein 200A.  (NCBI Entrez Gene Database, 114801))
HECTD3, MTUS1, TIGD4, WDHD1, HMBOX1, MDH1B (RAB38; RAB38, member RAS oncogene family.  (NCBI Entrez Gene Database, 23682))
PABIR1, AMBRA1 (GEN1; GEN1 Holliday junction 5' flap endonuclease.  (NCBI Entrez Gene Database, 348654))
IRF2BP2 (IRF2BP1; interferon regulatory factor 2 binding protein 1.  (NCBI Entrez Gene Database, 26145))
ANP32B (ANP32A; acidic (leucine-rich) nuclear phosphoprotein 32 family, member A.  (NCBI Entrez Gene Database, 8125))
SSBP3, NAIF1, PDZD2, NHSL1, PDPK1, LDB1 (SSBP4; single stranded DNA binding protein 4.  (NCBI Entrez Gene Database, 170463))
BORCS6 (DNAJC15; DnaJ (Hsp40) homolog, subfamily C, member 15.  (NCBI Entrez Gene Database, 29103))
WDR3, SAMD1 (UTP18; UTP18 small subunit (SSU) processome component homolog (yeast).  (NCBI Entrez Gene Database, 51096))
H1-2 (CEP131; centrosomal protein 131kDa.  (NCBI Entrez Gene Database, 22994))
SMC2, NCAPD2 (SMC4; structural maintenance of chromosomes 4. Members of the structural maintenance of chromosomes, or SMC, family (e.g., SMC1A; MIM 300040) are critical for mitotic chromosome condensation in frogs and for DNA repair in mammals.[supplied by OMIM, Nov 2010] (NCBI Entrez Gene Database, 10051))
MTCL2 (MTCL1; microtubule crosslinking factor 1.  (NCBI Entrez Gene Database, 23255))
MBD2, MBD3, GATAD2B (GATAD2A; GATA zinc finger domain containing 2A.  (NCBI Entrez Gene Database, 54815))
SF3A3, SNRPA1, SF3B2, SF3B1 (SF3A1; splicing factor 3a, subunit 1, 120kDa. This gene encodes a subunit of the splicing factor 3a protein complex. The splicing factor 3a heterotrimer is a component of the mature U2 small nuclear ribonucleoprotein particle (snRNP). U2 small nuclear ribonucleoproteins play a critical role in spliceosome assembly and pre-mRNA splicing. [provided by RefSeq, Aug 2014] (NCBI Entrez Gene Database, 10291))
AGAP1, CLIP2 (AGAP3; ArfGAP with GTPase domain, ankyrin repeat and PH domain 3.  (NCBI Entrez Gene Database, 116988))
TSC2, TBC1D7 (TSC1; tuberous sclerosis 1. This gene encodes a growth inhibitory protein thought to play a role in the stabilization of tuberin. Mutations in this gene have been associated with tuberous sclerosis. Alternative splicing results in multiple transcript variants. [provided by RefSeq, Jun 2009] (NCBI Entrez Gene Database, 7248))

Collection: NURSA Protein-Protein Interactions
